microRNA set: GO0006084 acetyl coa metabolic process
Species: Mus musculus
Database: miEAA, miRWalk GO mature

microRNAs (8):
mmu-miR-122-5p, mmu-miR-124-3p, mmu-miR-136-5p, mmu-miR-26a-5p, mmu-miR-297a-5p, mmu-miR-425-5p, mmu-miR-7b-5p, mmu-miR-9-5p
